endoplasmic reticulum to Golgi vesicle-mediated transport
Candida dubliniensis CD36, Gene Ontology annotations

The directed movement of substances from the endoplasmic reticulum (ER) to the Golgi, mediated by COP II vesicles. Small COP II coated vesicles form from the ER and then fuse directly with the cis-Golgi. Larger structures are transported along microtubules to the cis-Golgi.

Identifier: GO:0006888
Synonyms: anterograde (ER to Golgi) transport; anterograde transport, endoplasmic reticulum to Golgi; anterograde transport, ER to Golgi; anterograde vesicle-mediated transport, endoplasmic reticulum to Golgi; anterograde vesicle-mediated transport, ER to Golgi; endoplasmic reticulum to Golgi transport
Parent terms: is a intracellular transport; is a Golgi vesicle transport
Child terms with annotated genes: COPII-coated vesicle budding (1)
Aspect: biological process
Evidence codes: IEA electronic annotation

Genes annotated directly: acts upstream of or within, IEA (11):
SEC23, TIP20, PGA63, CD36_87260, CD36_71500, CD36_82060, CD36_18160, CD36_71580, CD36_45950, SAR1, SEC24
